Disease: lip disease
Species: Rattus norvegicus
Database: Alliance of Genome Resources disease annotations
Description: A mouth disease located in the lip.
Identifier: DOID:9297
Synonyms: disease of lips; lip diseases
Parent terms: is a mouth disease
Child terms with annotated genes: orofacial cleft (68); cheilitis (3); Lip Neoplasms (1); cleft lip (26); stomatitis (26)
Evidence codes: IEA electronic annotation

Associated genes (2):
- Cdkn1a (cyclin-dependent kinase inhibitor 1A): marker via orthology, IEA based on CDKN1A (Hsa)
- Tp53 (tumor protein p53): marker via orthology, IEA based on TP53 (Hsa)

Further genes annotated to more specific terms (92):
Acss2, Acvr1, Alx1, Amotl1, Arhgap29, Axin2, B3glct, Bmp4, Capzb, Cast, Cat, Cdc42, Cdh1, Chuk, Clu, Col11a2, Col2a1, Colec10, Crispld2, Ctnnd1, Cyb5a, Dlx4, Fgf1, Fgfr1, Flnb,
Foxe1, Gdf6, Golgb1, Grhl3, Gstm1, Gstm2, Gstt1, H2-m10.6l, Hfe, Hoxa2, Hspd1, Hspd1l1, Il10, Irf6, Kdm1a, Kif7, Loxhd1, Lrrc32, Mapre2, Meis2, Mid1, Msx1, Mthfd1, Mthfr, Myh9,
Nectin1, Nedd4l, Nfkbiz, Nog, Phyh, Piezo2, Pomt1, Prmt1, Prmt1l1, Ripk4, Ror2, RT1-A1, RT1-A2, RT1-B, RT1-Bb, RT1-CE1, RT1-CE11, RT1-CE14, RT1-CE16, RT1-CE2, RT1-M10-ps4, RT1-M2, RT1-S3, Satb2, Sdc2,
Six2, Slc19a1, Specc1l, Stac3, Sumo1, Tbx22, Tfap2a, Tgfb1, Tgfbr2, Tnf, Tox3, Tp63, Trim67, Trim9, Tubb5, Ufd1, Yap1
